# PC(18:1(9Z)/22:2(13Z,16Z))

Organism: Homo sapiens
Source: Harmonizome dataset HMDB Metabolites of Enzymes
Set type: metabolite
Association: protein-metabolite associations by manual literature curation
Measurement: association by literature curation

Genes (77):
- ABCB4 (ATP binding cassette subfamily B member 4)
- APOA5 (apolipoprotein A5)
- ARFGAP1 (ARF GTPase activating protein 1)
- ATP10A (ATPase phospholipid transporting 10A (putative))
- ATP10B (ATPase phospholipid transporting 10B (putative))
- ATP10D (ATPase phospholipid transporting 10D (putative))
- ATP11A (ATPase phospholipid transporting 11A)
- ATP11B (ATPase phospholipid transporting 11B (putative))
- ATP11C (ATPase phospholipid transporting 11C (ATP11C blood group))
- ATP8A1 (ATPase phospholipid transporting 8A1)
- ATP8A2 (ATPase phospholipid transporting 8A2)
- ATP8B1 (ATPase phospholipid transporting 8B1)
- ATP8B2 (ATPase phospholipid transporting 8B2)
- ATP8B3 (ATPase phospholipid transporting 8B3)
- ATP8B4 (ATPase phospholipid transporting 8B4 (putative))
- ATP9A (ATPase phospholipid transporting 9A)
- BDH1 (3-hydroxybutyrate dehydrogenase 1)
- CEPT1 (choline/ethanolamine phosphotransferase 1)
- CHKA (choline kinase alpha)
- CHPT1 (choline phosphotransferase 1)
- CLC (Charcot-Leyden crystal galectin)
- LCAT (lecithin-cholesterol acyltransferase)
- LPCAT1 (lysophosphatidylcholine acyltransferase 1)
- LPCAT2 (lysophosphatidylcholine acyltransferase 2)
- LPCAT3 (lysophosphatidylcholine acyltransferase 3)
- LRAT (lecithin retinol acyltransferase)
- LYPLA1 (lysophospholipase 1)
- LYPLA2 (lysophospholipase 2)
- MOGAT2 (monoacylglycerol O-acyltransferase 2)
- PCTP (phosphatidylcholine transfer protein)
- PCYT1A (phosphate cytidylyltransferase 1A, choline)
- PCYT1B (phosphate cytidylyltransferase 1B, choline)
- PEBP1 (phosphatidylethanolamine binding protein 1)
- PEBP4 (phosphatidylethanolamine binding protein 4)
- PEMT (phosphatidylethanolamine N-methyltransferase)
- PITPNA (phosphatidylinositol transfer protein alpha)
- PITPNB (phosphatidylinositol transfer protein beta)
- PITPNM1 (phosphatidylinositol transfer protein membrane associated 1)
- PITPNM2 (phosphatidylinositol transfer protein membrane associated 2)
- PITPNM3 (PITPNM family member 3)
- PLA2G10 (phospholipase A2 group X)
- PLA2G12A (phospholipase A2 group XIIA)
- PLA2G12B (phospholipase A2 group XIIB)
- PLA2G15 (phospholipase A2 group XV)
- PLA2G1B (phospholipase A2 group IB)
- PLA2G2A (phospholipase A2 group IIA)
- PLA2G2C (phospholipase A2 group IIC)
- PLA2G2D (phospholipase A2 group IID)
- PLA2G2E (phospholipase A2 group IIE)
- PLA2G2F (phospholipase A2 group IIF)
- PLA2G3 (phospholipase A2 group III)
- PLA2G4A (phospholipase A2 group IVA)
- PLA2G4B (phospholipase A2 group IVB)
- PLA2G4C (phospholipase A2 group IVC)
- PLA2G4D (phospholipase A2 group IVD)
- PLA2G4E (phospholipase A2 group IVE)
- PLA2G4F (phospholipase A2 group IVF)
- PLA2G5 (phospholipase A2 group V)
- PLA2G6 (phospholipase A2 group VI)
- PLB1 (phospholipase B1)
- PLCD3 (phospholipase C delta 3)
- PLD1 (phospholipase D1)
- PLD2 (phospholipase D2)
- PLD3 (phospholipase D family member 3)
- PLD4 (phospholipase D family member 4)
- PLD6 (phospholipase D family member 6)
- PLSCR1 (phospholipid scramblase 1)
- PLSCR2 (phospholipid scramblase 2)
- PLSCR3 (phospholipid scramblase 3)
- PLSCR4 (phospholipid scramblase 4)
- PLSCR5 (phospholipid scramblase family member 5)
- PLTP (phospholipid transfer protein)
- PNPLA6 (patatin like domain 6, lysophospholipase)
- PTDSS1 (phosphatidylserine synthase 1)
- SCGB1A1 (secretoglobin family 1A member 1)
- SGMS1 (sphingomyelin synthase 1)
- SGMS2 (sphingomyelin synthase 2)

Link: http://www.hmdb.ca/metabolites/HMDB08119
